ARID3A (AT-rich interaction domain 3A) (part 1 of 2)
Homo sapiens, GTRD 20.06

Method: at least one ChIP-seq meta-cluster of the factor in the promoter, -1000 to +100 bp from the transcription start site

Bound genes (3534):
Telomerase-vert, NRARP, HP1BP3, ABCD2, LINC03110, PTMA, SUGP2, SIRAL2, CTU2, NLN, WDR24, POLDIP3, SETBP1, PITPNA, DLST, ENSG00000272896, SP1, FRS3, AC002310.4, CASKIN2, ENSG00000279650, AC010327.5, FGFR2, AC093677.2, VOPP1,
MRGBP, FSD2, ENSG00000277602, AP4B1, CD28, SARAF, GSTP1, HEY1, VPS37D, AC005920.1, GALNT5, ARL4C, RNU5B-1, ZNF184, AKAP8L, NME1-NME2, ARCN1, DPH7, PRIMPOL, CP, SSBP2, IPCEF1, ABCC11, UCKL1, MIR3190,
DYNC1LI2-DT, PTPN6, ZNF511-PRAP1, GTPBP3, CFB, AURKAIP1, WWTR1, ENSG00000229723, CRLF2, CCDC3, COQ4, TFE3, MTTP, MELTF-AS1, DOCK7-DT, AC073046.1, PCAT7, SNAP29, AHDC1, FBXO21, ENSG00000206828, HNF1A, COG1, ANKRD28, INSIG2,
CILK1, CALM1, ENSG00000253669, RN7SKP34, CDK19, RN7SKP152, ATAD5, TENT4B, AC090630.1, PLD6, POMGNT2, RNU6-8, AC001226.1, N4BP3, KBTBD2, WDR59, RNF6, TERC, ENSG00000141858, SMURF2, RNF121, MTCH1, TCEA2, CCDC88A, WTAP,
ENSG00000235088, MOB3A, SLC60A2-DT, REL, UPF2, USF2, RNU5A-8P, ENSG00000273596, ERCC5, RN7SL473P, HS2ST1, TRIM38, RNF103, PTEN, SGMS1, RNU2-2, OXR1, DRC9, PIK3R1, REEP5, DESI2, ZBTB41, CDC25C, NFKBID, Y_RNA,
MIR6771, SEC22C, ITGB3BP, WAC, TCF25, RPL3, TRAJ12, ZZZ3, BRI3BP, ENSG00000255198, PJA2, AL355870.1, PSEN2, PRDX1, RAB4B, CHD6, MIR5188, SCAMP5, TAF3, ENSG00000258881, ZNF644, POLN, DENND4A, BTBD7, SNHG32,
FADD, MED23, PYM1, ACTN4, AL592402.1, EP400P1, MAFA, PTGR3, GOLM2, AL138966.2, YWHAQ, ENSG00000226233, BRF2, PEDS1-UBE2V1, NACC2, PSAP, ADAT2, ANKRD6, PDE7B-AS1, ITGB2, SLX9, ZNF398, PRDM2, SNX16, CLASP2,
ENSG00000267084, TRMT61A, ENSG00000272980, SNX9, DDX54, ZCCHC2, HSD17B11, CEBPZOS, LOC100505985, PRMT3, ZMIZ1, SLC25A12, VPS36, AGAP1-IT1, CAMTA1, AMBP, MIR4515, Metazoa_SRP, MIR3681HG, MAN2A1, UHRF2, CNOT4, LINC02909, ATXN3, VIRMA-DT,
ATP5F1B, HCG15, PPP1R21, HTT, TMEM141, ENSG00000263212, ARRDC3-AS1, ZNRF2, CEP43, NPSR1-AS1, MTUS1, VMAC, GRIPAP1, ENSG00000236591, RUNDC3B, MIR4425, RBM33, PSMD9, SLC25A40, CFLAR-AS1, LINC01348, THADA, ZNF783, ENSG00000231856, HYAL2,
NUTM1, ENSG00000264845, ENSG00000269107, POLR3E, PANK2, ENSG00000260281, EXOC7, DIXDC1, ST3GAL5, DOCK7, C1orf122, ZNF18, TAP2, NACC1, ELAVL1, AP000757.2, DTD2, EFCAB7, ENSG00000283201, TDRD7, AC008734.2, AC005332.4, LINC02392, RAB3IP-DT, BOD1L1,
AL157400.3, FASTKD4, ETV4, ZFAND5, HPS6, POLG-DT, QTMAN, KIAA0319L, LINC02410, ERC1, DNAJB14, TFRC, KLF16, CLTB, UTP4, FGGY, ENSG00000254333, PEDS1, SLC27A5, AL451085.1, UBC, SYNM, BAZ1A, BRI3, AP4E1,
NEB, ENSG00000253320, UPF1, NPHP3-AS1, GTF2A1-AS1, SYS1, PPCDC, SLC25A19, NOA1, PRCC, COQ7-DT, UBE2I, AC025031.4, H3P42, ILF2, MTMR10, ENSG00000237831, PLEKHA3, HBP1, SRPK2, BRD3OS, AKR1B10, ACSL6, ENSG00000223475, ENSG00000258941,
TBX15, PSD4, ENO1, LINC02015, DPY19L1, ENSG00000240875, RN7SK, OTULIN, AC083900.1, RIOX2, SMIM19, BDH1, SBDSP1, MYCBP2, FAM135A, AL356309.1, ENSG00000246250, HMG20A, DGKA, FAM107B, RNU4-2, ENSG00000253428, FNDC3B, RNF103-CHMP3, RPS6KA2,
UBE2D1, IGKV4-1, MIR212, DOCK6, APRT, ENSG00000275944, LPGAT1, PPHLN1, CUX1, HEY2-AS1, C12orf75, DCP1A, FBXO38, PLXNB1, AC103724.3, ADPGK, FSTL3, ENSG00000271099, XPO6, ACTR10, THAP1, C12orf42, SPPL3, ZNF697, ENSG00000250692,
ENSG00000260519, PAQR7, TOP3B, CSTF3-DT, SUN2, NUDT7, CEP85L, ENSG00000232546, CRACD, AC003092.1, MFF, TAT-AS1, RFX2, VPS28, RPS6KB1, ENSG00000229052, NCOA7, MPST, TAPT1, MCF2L, PKIG, BORCS7, LRRFIP2, KRTAP3-1, SLC25A23,
USP13, PHRF1, NUDT9, AL672277.1, IL40, AC111149.2, PIH1D1, AC137590.2, GALNT1, HEXD, ZFX, AC114401.1, NUBPL, LOC124903031, BAX, CCN2, BACH2, LOC101927993, GSAP, PLEKHA8, GNAS, RPL32, RNASE2, AC034102.3, KATNBL1,
PLXDC1, SELENOF, LARGE1, SLC1A1, ANKRD40, DEK, KCTD18, ARIH2, ZFAS1, LOC101927018, C2orf92, SKIL, CENPV, GEMIN6, H4C8, ALG5, GCA, TEX264, FBXW7, APOC1, GEMIN7, MAPRE2, COG8, CDC42SE1, AP4M1,
ENSG00000234350, MIR153-1, AC018607.1, RPP14, ATL1, ZNHIT1, CENPP, SCN8A, ZNF839, BMAL2, RNA5SP155, PPFIBP2, TSPAN1, DAG1, WDR74, KIF1C, AC010273.2, AC012213.4, NEK8, PLXNA3, IFNAR1, WASHC5, RGS5, LOC124904478, FABP5P3,
NUP93, CPSF1, COPS3, KDM7A-DT, NR4A3, DPY19L3, ENSG00000253257, GTF2A1, MEP1A, PDCD5, ENSG00000238150, OTUD5, HMGB1, AC008440.3, AP001781.1, CCDC59, PLEKHB2, AL354861.3, ST6GAL1, MACIR, HOMER3, ENSG00000248740, IFIH1, RNVU1-4, ZBTB12,
GMDS, CAPN10, RPS2, LINC01819, CASP4, SNRPA1, CREM, MRPL27, EEF1D, SLC25A53, TM4SF1-AS1, ALKBH7, REST, BCL2L12, FOXP1, TBCCD1, NUP35, CSTF3, RPS29, KRAS, ZFAND3-DT, SNORA7A, SCARB1, YWHAZ, AC073288.2,
ESF1, AP1AR, APOC3, IDUA, MFF-DT, HIPK3, FIBP, DNAH10, RN7SL38P, NUDC, NAA60, IPO4, LINC01480, CDC42SE2, KNL1, LRRC59, PSMG3-AS1, DNAJB2, TBC1D10B, HCFC1R1, NFATC3, RPS17, ZNF652-AS1, ACVR2A, RPL8,
UBE2E1, OTUD4, CCPG1, RNF11, SLC33A2, NDEL1, AKAP7, AGBL3, RNF213, ZNF143, DPP9, CARS2, NIPAL2, ETV6, GPR160, APPL1, SETMAR, UBXN2A, ITPKC, ENSG00000259467, SELENOP, TUBD1, MRPS23, CDKL3, TMEM41B,
MED18, FTSJ1, DUSP22, MAP2K4, NADK, ARHGDIA, MRPL9, COMMD2, ARL4D, VMP1, MBNL3, ENSG00000250264, ZNF408, OSBPL6, SLC9D1, MIR1302-3, AADACP1, PAXIP1, TSPAN10, GRK6, LOC105371773, LRP10, LINC01531, ZCCHC9, LAIR1,
LYZ, INTS10, LPCAT3, PCMTD2, QKI, POR, PBX3, FOXK2, COA6, AGMAT, SGK3, DRAP1, PPP1R3C, ENSG00000231770, ENSG00000235151, PLD3, AP3D1, BCAS4, TWF1, ENSG00000279212, PHKA2, GTF2H1, PHF19, SPIRE2, AP1G1,
CCL25, APC2, SNORD121B, EPOR, FSCN1, MAFG, ZNF532, ZNF638, UBTF, ENSG00000230641, ZNF609, SIK2, STMN3, SMG1P3, AURKB, DAAM1, MED1, GIN1, SEPHS1, ENSG00000124593, NMD3, PMVK, PTP4A2, NDUFA11, PER2,
CASP3, ENSG00000237436, SYP, CCDC88C, MLF1, HSPA9, B4GAT1-DT, AL589990.1, MORN3, PRLR, NUTF2, COX7A2, SPINT2, BUD23, PRPF40B, ANXA2, FABP1, POLR3A, SNRPD3, ENSG00000267280, NQO2, SETD5, CDK12, LINC01426, TRPM7,
RNU6-1, RNVU1-31, ATP2B1, TET2, RNF166, DMGDH, ARG1, MCOLN1, SS18, RNF8, ARAP1, SMURF1, AC107884.2, ZBTB45, LOC101927609, PDLIM1, ENSG00000144455, TIMM22, ZNF48, STRN, SPTBN1, ACOT7, ATG101, RPL35AP17, LMTK2,
DENND4C, KPNA6, MORF4L1, AL022313.2, AL365434.1, ENSG00000267699, SRP72P2, CPPED1, RNF19A, FBXL18, ENSG00000196295, A1CF, MRAS, ACBD3, ENSG00000242154, MNAT1, TM7SF3, PBK, ENSG00000220804, ENSG00000261514, AL139230.1, NEK6, TTC5, CDR2, ANXA2R,
AMPD3, MNT, JMJD1C, MYO1B, RNF146, PKM, IDO1, LINC01465, ATXN7, SRF, ZDHHC4, MSTO1, SH3D19, GLTP, NR0B2, KCTD6, GUCD1, SAR1B, SPATA4, CCND1, ECE1, CYREN, USP12, RABGGTB, CHMP7,
PEAK1, TMEM135, PIGBOS1, DNAJB12, INTS15, PHLPP2, MIR5094, IL17D, CALM2, KPNA1, AL357033.3, SLC25A32, AC021016.3, MAPK8IP3, PHTF2, CHSY1, NFKBIA, RAB8B, SUPT5H, TAB3, RHOBTB3, RSRP1, PTK2, ENSG00000283635, NBN,
PREX1, SERGEF, AC005757.1, ENSG00000273571, ZNF491, FCHSD2, ASF1A, DUSP4, FAM169A, ENSG00000271918, NTNG2, MIR549A, CLN6, IQGAP2, STAG3L4, GLI4, VIM, INTS6-AS1, SPRED2, ABCC2, BAZ2B, GIGYF2, EHBP1L1, ENSG00000253701, GRK4,
HECTD1, TFEB, GSTA2, SIK3, EFHD1, EHMT1, AC008115.1, ENSG00000271430, CASP8, CLECL1P, RHEX, HDHD5-AS1, RBBP8, LINC00937, MANSC4, TK1, LUC7L3, TEC, DNMT3A, ROBO3, SLC71A3P, ZMIZ2, UBR3, AC005786.2, AL031432.3,
SLC39A5, RPS26, ENSG00000270316, SGO2, ENSG00000273270, SPRY1, BAD, RNU4-1, SPPL2A, SCN9A, SART3, SSC4D, SLAMF7, ISLR2, CAPRIN1, CLYBL, JUND, EVI5, TSC22D3, KIF13A, VPS26A, CAND2, SMAD7, AHRR, GPAT4,
KMT5B, USP3-AS1, ENSG00000271538, CASP9, AC005229.4, NYAP1, TRNP1, ARMC1, DAPP1, TBPL1, FBXO11, AC118658.1, AC068724.1, ZNF331, KIAA0232, SLC71A1, TWSG1, NOP14, NRIP3-DT, ENSG00000229931, TIGAR, PDXP, TNPO1, SAT1, ZNF511,
UTRN, RNU5B-4P, MHENCR, USB1, G3BP2, KLF11, CDC42P1, ARID4B, AFG3L1P, VWA5A, BNIP3, ENSG00000263809, CPAMD8, ENSG00000244167, BPTF, LRFN4, BCL9L, POU2AF1, MKLN1, GALT, USO1, LMO7, SLC13A3, HIC1, LCK,
CTSA, TMEM222, ATG12, ZC3HAV1, ENSG00000268870, LINC03064, DYNC1I1, CFLAR, MED13L, TFB1M, NR1H2, STAG1-DT, KCMF1, UTP3, BLTP2, ENSG00000169093, ICAM2, BTBD1, LOC102724087, PPARGC1A, UGGT1, FOXN3-AS1, MTMR4, CSTPP1, L3MBTL4,
CDK6, ENSG00000235494, DNAJB4, PIGZ, SLC12A4, HAVCR2, AC002310.2, ENSG00000273674, ENSG00000254610, RBM33-DT, LOC101927708, CTNNB1, PIGL, RALB, USP4, NOTCH1, PRDX2, MAF1, GALK2, LOC124904242, ENSG00000255139, ADGRA3, GLB1, DUS1L, PMS1,
FAF1, XPOT, TBL1XR1, IL4R, RUNX3, CYP4V2, OTX1, CDYL, FPGS, AMN1-AS1, DSP-AS1, AMPD2, RPS2P37, UBE2Z, CHD3, TTR, SLC39A8, KIAA0513, ZNF341-AS1, VTA1, DGAT2-DT, SH2D6, PCNA, AC009403.2, NALT1,
POLE, ELOVL6, ATP8A1, TRAJ28, ABCA10, STK35, TTC3, AGO1, DAP3, DGAT2, LOC158434, NEURL3, PHIP, MAML3, KLF7, ENSG00000267140, ENSG00000203546, FAM21EP, C17orf114, KTN1, SIRT1, AC048341.2, PEX11G, PLSCR4, TMPO-AS1,
OPRL1, AP001189.5, CYGB, EZH1, PLPPR1, ENSG00000236200, ENSG00000270269, NKTR, REPS1, MET, Z94721.1, QRICH1, ARRDC3, HEY2, ENSG00000164053, ZNF443, RRBP1, ENSG00000278773, ZNRF1, FBXO45, RANBP9, ME2, GSK3B, ZEB2, ATXN2L,
RSPO2, GARS1, BSG, CD226, MSANTD3, TST, KRIT1, BICDL1, MPPE1, TRADD, NOXA1, CDS2, GYS1, FANCE, SLC60A2, PURPL, MPHOSPH6, SP100, SAA4, ANKRD13D, ENSG00000263293, MPP1, LINC02532, TRIP4, ENSG00000255790,
MRPL3, ENSG00000120709, EXTL3, CACTIN, HISLA, SCARNA16, ATP1B1, EXD3, G6PC1, ADIPOR1, P4HA1, ENSG00000251685, APOF, HAX1, ZNF470-DT, AC134682.1, KANK1, FKBP4, ENSG00000273701, LINC02210, NFKB1, U2SURP-AS1, PUSL1, PNRC1, TM4SF5,
ZNF558, BPNT1, ODC1, ENSG00000229539, ELL3, ELAC1, YY1AP1, HINT1, ZBTB44-DT, MBD6, UPP2, POLR1H, AKIRIN1, CLDN7, TNS3, SLX4, NR4A2, RMND1, AC093732.1, PAFAH2, ENSG00000267001, NOP10, MEX3D, HNRNPU, GNB1,
ADRA1D, ENSG00000226819, DYNC1I2, JADE1, ENSG00000275634, PART1, AC124067.4, AC004053.1, LINC-PINT, RBKS, DNAJB9, SERPINF2, GSK3B-DT, ENSG00000248161, FANCM, CNIH1, ST3GAL1, IL1R1, SAT1-DT, COPS4, CYP51A1-AS1, SUB1, AC022146.2, FASTKD1, ENSG00000230530,
IRS1, SRSF9, AL513165.1, UBE3D, ENSG00000259354, RAB11FIP4, ADNP, NFIB, ANKRD1, GTF2I, SDCCAG8, AC242426.2, AGFG1, CAPZA2, LRIF1, NEURL2, UBAP2, MAF, AL050403.2, AMBRA1, ENSG00000243225, HPS5, MIR3939, TUT4, ARHGAP10,
NLRP4, CYP20A1, CENPU, TBL3, MAP2K5, ENSG00000273860, RHOT1, ARPC5, ADCY3, YAF2, ZNF568, AC015849.2, ACSM1, MRPS34, JCHAIN, RECK, EEFSEC, AMN1, CT62, ITFG2-AS1, CXCL17, EMC10, FLJ38576, OR8B6P, PAXIP1-DT,
LOC102724877, SLC16A10, MOV10L1, CFAP61, RHOXF1-AS1, AC090229.1, SNORA78, CCNL1, DDI2, PEX3, KLF2, E2F6, ZNF319, ARF4, GGA1, UGDH-AS1, RNF38, OTUD7A, HMGXB4, MCL1, RNU11, IARS1, AC009269.5, TNKS2-DT, DDX18,
POLG2, PHF12, CDKL1, SLTM, RMC1, SZRD1, RABL2A, FOXJ3, FOXK1, ZBTB20, RGS3, DNAJC25, ACOXL-AS1, TTC12, BRPF1, TSC1, ENSG00000231988, ZNF76, CFAP20, HIVEP2, MAP3K5, TP73, FBXO36, CYP51A1, MADCAM1,
LGALS8, CRYZL2P-SEC16B, ENSG00000271849, LINC01569, GPX2, KANSL3, ENSG00000272657, LOX, AC245014.1, ATAD2B, PMS2P4, DSP, CORO1C, WEE1, AC007656.2, VWA8, RCOR1, CCDC192, IMMP2L, TK2, ARVCF, KRTAP5-AS1, RPL5, TWSG1-DT, TTC21B,
TOMM40L, EIF3J, AC091271.1, WDPCP, THOC3, KIFBP, LINC02499, RPL37, NRL, NOM1, LARP4, ENSG00000256028, PTP4A1, ENSG00000224467, SLC24A4, MAP4K5, CELF1, AVL9, WNK1, AL023806.1, ZNF219, RN7SL820P, MBNL1, EPC1, SNORD55,
PWWP2A, BRF1, SFPQ, USPL1, PLEKHG1, C2CD2L, BCL2L11, LMO4, VPS37B, HTD2, NDST2, RNU6-992P, CDKN1B, PYCR3, MIR132, RPL23AP7, CMC2, RERE, MST1L, TBL2, XXYLT1, DGKQ, FAM78B, DUSP16, ENSG00000249985,
ZNF670-ZNF695, MIR6081, RNY4P10, BCAS2, USP3, ENSG00000224157, SRRM2-AS1, RALGAPA2, HAL, CCL20, C8A, YWHAH, LOC644169, SLC25A21, CLPTM1L, IGLV1-36, PIGP, EFNA5, INTU, GINS1, ENSG00000184220, ARHGAP1, TBC1D20, LINC01089, CCT4,
GMPS, DIAPH2-AS1, ENSG00000250727, PNOC, AC113192.3, CFDP1, GET4, AC008592.2, RWDD3, AC067750.1, AF230666.1, DESI1, PPM1H, NFE2L1, FAM174B, EHD1, RAB12, BGLAP, AGK-DT, COA6-AS1, SNHG17, LINC01128, ENSG00000228695, TM4SF19-AS1, ENSG00000276470,
TEX261, PSMC2, VARS1, ENSG00000197943, USP40, FLI1, SLC33A1, H4C3, AL592166.1, HERPUD2, ENSG00000249881, TTC31, ENSG00000230647, BCL7A, PHB1, PPP2R5C, ARL6IP5, TMEM243, TRAPPC3, TARS2, KHDRBS1, VTRNA1-3, ENSG00000279901, DAPK2, LCOR,
AL355303.1, MRPL15, PARP1, RILP, AKAP2, PRXL2A, SEMA4C, TNIP3, CDCA2, ENSG00000274760, PPM1G, TNFRSF19, ENSG00000257878, VPS13D, TMED7, SUCLG1, INTS5, DNAJC7, HPS1, FAM186A, DARS1-AS1, BAK1, SP5, HPS4, LIMS1,
TMEM268, YWHAG, DHFR, FRG1-DT, DDX52, OGDHL, ENSG00000279591, TLE2, DEPP1, C3, CIRBP, SORBS3, CABLES1, ENSG00000280151, ENSG00000281126, XKR6, ENSG00000275395, TRIM39, IRAG2, LRRC37A3, SRSF7, NRDE2, TEAD1, WDR20, ZNF787,
MIR4673, LGR5, AC005828.4, CEP63, PCNP, FBXO43, LIG3, WNT7A, KLF6, CORO1A, RALGPS1, DYNLL1, MCUB, GCNT3, MSH6, RPL30P12, FN3KRP, PLXNC1, ESRRA, MFSD12, AC015802.4, DOCK2, CENPS, TRMT1, ELP5,
KDM1A, POLB, SMARCA2, OAZ3, IGSF23, ENSG00000260774, TRAJ27, PDE4A, SIRT5, SNX10, MAP3K4, ZZEF1, AL161772.1, AP000769.2, CCNC, POLI, ZNF593, TTC14-DT, DOT1L, RNU6-927P, DDX23, AC128687.2, TNFRSF13C, CLASP1, SLC66A2,
SLC38A2, LRRC37A5P, PRKACA, PCNX4-DT, AP2A2, SERPINE1, PRPSAP1, WNT7B, RUFY3, IDH2, CD47, VPS13C, AZGP1, THBS4-AS1, TMEM263-DT, HSPA1B, PLIN1, ENOPH1, AFF4-DT, TUBGCP2, DUSP8, RNF168, PIM1, Z93930.3, ZNFX1,
MARCHF7, ETNK2, CYSRT1, ACTR1A, LZTS2, ENSG00000236153, RNF216P1, LINC00620, YJU2B, NSFL1C, AMDHD2, WDR31, TTC19, ENSG00000261423, HEBP2, CTSO, AC013394.1, CAND1, RBL1, ZMYND10, VTRNA1-2, PLD2, EI24, USP28, ACE2,
LRCH3, NUF2, ZSWIM4, GPR137, ZNF470, ENSG00000270419, P2RX4, PVT1, ENSG00000248461, AFP, CDC42EP4, ZNF148, ATXN1, CTDNEP1, ENSG00000250222, ANKIB1, FOCAD-AS1, SNORD48, PKD1P6, ATXN2-AS, SCAMP2, GPR19, CLK4, NR1D2, PPP1R13B,
UGCG, NR1I3, DSCAML1, AP005137.2, RPL22L1, TAFA2, BAG5, PDZK1, STAT5A, NCKIPSD, THOC6, RHEB, MAGI2-AS3, LINC01484, NEK7, ENSG00000270604, RIT1, ALKBH2, FUS, MRPL40, ARFRP1, RBM15B, GAS2, WDR36, MCM7,
AC079305.1, ARFGEF1-DT, ENSG00000229143, BRWD1, SRRM2, COL4A5, USP15, IPO13, SLC36A4, BLOC1S1, FKBP7, TTI2, PFN2, ENSG00000215409, SYNGR2, PABPC1, ENSG00000273432, TBC1D4, PCGF3, PRIMA1, PDK4, MROH7, TACR1-AS1, ENSG00000254732, NAMPT,
AFDN, LGALS3, DCUN1D4, FDX2, PLGRKT, GABARAP, PRKAB2, MRPL21, MAML1, ENSG00000279368, USP30, SNORD118, SLC22A10, KIF21A, HCFC2, RNU6-1106P, AHSG, FOXA2, ENSG00000225336, CEP76, RNU1-1, HIPK1-AS1, B4GALT1-AS1, SELENOH, PARP12,
SSBP1, H3C9P, PRIM1, NT5DC3, ACOX2, SFT2D2, STARD13, MIX23, TAF4, NIPAL4, ZFHX3, UBE2D2, TTL, SMCO4, AC016773.1, CLTC, MIA3, YIPF2, GABPB2, YTHDF1, AC074050.2, HDHD5, ENSG00000250651, DERL2, SF3B6,
CD37, APOL1, PCSK4, AASDH, C12orf76, PUM3, PDSS1, ENSG00000124224, MIR3142HG, KMT2A, MIR155HG, HILPDA-AS1, RPL9P14, SERPINA10, CTTN, CDCA4, POLD3, DRC7, C12orf57, RNVU1-34, CHST10, UFSP2, COX16, AC009812.1, ENSG00000256159,
TMEM18, SNX27, RMP64, SLC44A4, HEXIM2, RAPGEF5, ERCC2, IL16, SEC61A2, AGA, AL807757.2, ZNF688, SELENOOLP, NFE2L2, TRUB2, JARID2, MIR4674, AIPL1, NIP7, B4GALT4, OCRL, AP001880.2, ENSG00000267751, KDM7A, UBB,
SRRM1, RPN2, COPS7A, AGBL5-AS1, ABCB8, CXXC5, ARHGEF28, AC011450.1, LINC01909, NRIP3, B4GAT1, DCAF13, PPIL3, EPB41L4B, DLL1, DRG2, GNPTG, PRMT1, CSNK1D, IL1RAP, ARMC6, RCOR3, ANP32A, MEF2A, BLOC1S5-TXNDC5,
ENSG00000236269, STX16-NPEPL1, TES, USP36, PTPRG, TNIP2, MEIS1, EEF1A1, WASHC2A, CERS6, AC006076.1, PSPH, COMMD1, ENSG00000245910, ACTR1B, REXO4, CCDC66, SGPL1, MROH8, DOCK8, INO80B, CLEC16A, BMPR1A, PITPNM1, MEST,
ENSG00000271443, CCDC88C-DT, CCT8, WDR53, MYO18A, NABP2, TAF15, ALOXE3, LOC101929609, RNU2-63P, ANKRD36C, HSD17B2, RPL26, P2RX5-TAX1BP3, DCTN1, EPS8, UGDH, LOC100422188, RN7SL784P, MIR618, CTNS, ASXL2, XPNPEP1, CENPBD1P, TGFBI,
ARMC8, TTLL12, MYNN, TRAJ11, LYPLA1, ENSG00000272617, ZGPAT, ENSG00000230952, ENSG00000227722, SCAF11, ZNF143-AS1, ENSG00000244627, AOX1, KCTD9, MAP1LC3B, ENSG00000241146, RASA1, MOB3C, RWDD3-DT, RNY3, LINC01820, DNAJC25-GNG10, EYS, SIRT4, COQ2,
ATF3, IFNG-AS1, SYPL1, CEP170, RNF43, AC020891.2, SLC15A4, RPL7P50, NOL8, IGFLR1, CEP128, ZNF276, WDR41, EEA1, SDAD1P1, ZW10, ZNF32, PSTPIP2, ZNF814, TRPS1, LINC00339, MARCHF8, DNMBP, AC012409.1, MCU
